Organism: Sus scrofa
Source: Gene Ontology annotations
Aspect: molecular function
Evidence codes: IBA biological aspect of ancestor; IEA electronic annotation

Genes annotated directly (2):
- A0A286ZZS9: enables, IEA; IBA
- F1SG22: enables, IEA; IBA

Genes annotated directly: enables, IEA (4):
DRD1, DRD4, DRD5, SLC6A3

GO term: dopamine binding
Binding to dopamine, a catecholamine neurotransmitter formed by aromatic-L-amino-acid decarboxylase from 3,4-dihydroxy-L-phenylalanine.
Identifier: GO:0035240
Parent terms: is a cation binding; is a catecholamine binding
